GO term: N-acetyl-beta-glucosaminyl-derivative 4-beta-N-acetylgalactosaminyltransferase activity
Species: Caenorhabditis elegans
Database: Gene Ontology annotations
Description: Catalysis of the reaction: an N-acetyl-beta-D-glucosaminyl derivative + UDP-N-acetyl-alpha-D-galactosamine = an N-acetyl-beta-D-galactosaminyl-(1->4)-N-acetyl-beta-D-glucosaminyl derivative + UDP + H+.
Identifier: GO:0033842
Synonyms: N-acetyl-beta-glucosaminyl-glycoprotein 4-beta-N-acetylgalactosaminyltransferase activity
Parent terms: is a acetylgalactosaminyltransferase activity
Aspect: molecular function
Evidence codes: IBA biological aspect of ancestor; IDA direct assay; IEA electronic annotation

Genes annotated directly (1):
- bre-4 (Beta-1,4-N-acetylgalactosaminyltransferase bre-4): enables, IDA PMID:12167666; IEA; IBA
